# Skin_Kyng05_63genes

Organism: Homo sapiens
Source: GeneSigDB
Tissue: Skin
Study organism: Human
Platform: Custom cDNA Array
Source paper: PMID 15897889, Table21

Table 2. Common stress response genes (H-ESR genes) A representative selection of the 85 genes in the H-ESR categorized by GO annotation is shown. a Highest fold change after 4NQO  gamma-irradiation or UV-irradiation at 1 h  6 h  or 24 h after damage  shown only when? 3 fold change after all damage types. b Arrows indicate 3-fold change. c Classification based on other sources. IE indicates immediate-early genes whose expression changed 3 fold at 1 h after damage. See Supplementary material for complete gene list

Genes (59):
- AKAP12 (A-kinase anchoring protein 12)
- ALDH3B2 (aldehyde dehydrogenase 3 family member B2)
- ANXA1 (annexin A1)
- AP3B2 (adaptor related protein complex 3 subunit beta 2)
- ARPC1B (actin related protein 2/3 complex subunit 1B)
- ATP5ME (ATP synthase membrane subunit e)
- BNIP3L (BCL2 interacting protein 3 like)
- CALU (calumenin)
- CCN2 (cellular communication network factor 2)
- CCNL2 (cyclin L2)
- CEPT1 (choline/ethanolamine phosphotransferase 1)
- CNKSR1 (connector enhancer of kinase suppressor of Ras 1)
- COL3A1 (collagen type III alpha 1 chain)
- CTCF (CCCTC-binding factor)
- CTNND1 (catenin delta 1)
- CXCL2 (C-X-C motif chemokine ligand 2)
- CYCS (cytochrome c, somatic)
- DAXX (death domain associated protein)
- EFNB1 (ephrin B1)
- EIF3L (eukaryotic translation initiation factor 3 subunit L)
- EIF4E (eukaryotic translation initiation factor 4E)
- FGFR4 (fibroblast growth factor receptor 4)
- FN1 (fibronectin 1)
- GABBR1 (gamma-aminobutyric acid type B receptor subunit 1)
- GALNT2 (polypeptide N-acetylgalactosaminyltransferase 2)
- GLRX (glutaredoxin)
- GNPNAT1 (glucosamine-phosphate N-acetyltransferase 1)
- HGF (hepatocyte growth factor)
- HLA-DQA1 (major histocompatibility complex, class II, DQ alpha 1)
- HNRNPC (heterogeneous nuclear ribonucleoprotein C)
- HSD17B10 (hydroxysteroid 17-beta dehydrogenase 10)
- IGFBP3 (insulin like growth factor binding protein 3)
- ITGB8 (integrin subunit beta 8)
- LCK (LCK proto-oncogene, Src family tyrosine kinase)
- MT1X (metallothionein 1X)
- NDRG1 (N-myc downstream regulated 1)
- NGF (nerve growth factor)
- OAZ1 (ornithine decarboxylase antizyme 1)
- PDCD5 (programmed cell death 5)
- PDE3A (phosphodiesterase 3A)
- PRDX4 (peroxiredoxin 4)
- PRSS23 (serine protease 23)
- RHOB (ras homolog family member B)
- RHOD (ras homolog family member D)
- RPL7A (ribosomal protein L7a)
- SGPL1 (sphingosine-1-phosphate lyase 1)
- SLC18A2 (solute carrier family 18 member A2)
- SLC30A5 (solute carrier family 30 member 5)
- SOD1 (superoxide dismutase 1)
- SYK (spleen associated tyrosine kinase)
- TAF10 (TATA-box binding protein associated factor 10)
- TAF1C (TATA-box binding protein associated factor, RNA polymerase I subunit C)
- TBCA (tubulin folding cofactor A)
- TPR (translocated promoter region, nuclear basket protein)
- TXNRD2 (thioredoxin reductase 2)
- UGCG (UDP-glucose ceramide glucosyltransferase)
- USP1 (ubiquitin specific peptidase 1)
- VIM (vimentin)
- ZFP36L1 (ZFP36 like 1 zinc finger CCCH-type)
